# Natural Killer Cell Spleen Mouse

Organism: Mus musculus
Source: Enrichr library CellMarker 2024
Set type: marker genes of a cell type
Resource: http://bio-bigdata.hrbmu.edu.cn/CellMarker/

Genes (114):
Adam19, Agpat3, Anapc4, Apobr, Arf3, Atp6v0a2, Auh, Bag6, Baiap3, Capg, Cd27, Cd300c, Cd4, Cd6, Cd72, Cd8a, Chd8, Clec10a, Cnot8, Coa8, Cox7a2l, Csrp3, Cyth4, Dalrd3, Ddx28,
Ddx50, Dennd1c, Dera, Dgka, Dis3l2, Dtx1, Efhd2, Eif3l, Elk4, Emg1, Emp3, Epsti1, Ercc3, Faf2, Fam117a, Fbxo7, Fcgr4, Ffar2, Galnt2, Ganab, Gfm1, Gimap1, Gstt2, Gtf2a2, Hexb,
Hopx, Ifitm10, Ikzf3, Il2rb, Ipo11, Itgam, Izumo1r, Kctd10, Kif21b, Klrd1, Klrg1, Klrk1, Lars2, Lrrc47, Lst1, Mad2l1bp, Mien1, Ncr1, Nelfb, Nfatc3, Nin, Nkg7, Nrbp1, Otud5, Parp3,
Pcbp2, Pik3cd, Plec, Pnrc1, Pop4, Ppp1r14b, Ppp1r9b, Prpf6, Prr14, Prrc2c, Prxl2b, Psmc1, Rab43, Rad50, Raf1, Rhof, Riok3, Rnf115, Sars1, Scamp3, Scand1, Sdhc, Selplg, Sema4d, Smarca2,
Smim30, Snrnp200, Ssu72, Sulf2, Tceal9, Thy1, TRA, Trpc4ap, Tspan31, Unc45a, Urod, Uso1, Vapa, Yipf1
